Organism: Homo sapiens
Source: Human Phenotype Ontology gene annotations

Genes with this phenotype in their diseases (5):
- GFPT1 (glutamine--fructose-6-phosphate transaminase 1): Congenital myasthenic syndrome with glycosylation defect (ORPHA:353327, frequent)
- ALG2 (ALG2 alpha-1,3/1,6-mannosyltransferase): Congenital myasthenic syndrome with glycosylation defect (ORPHA:353327, frequent)
- ALG14 (ALG14 UDP-N-acetylglucosaminyltransferase subunit): Congenital myasthenic syndrome with glycosylation defect (ORPHA:353327, frequent)
- DPAGT1 (dolichyl-phosphate N-acetylglucosaminephosphotransferase 1): Congenital myasthenic syndrome with glycosylation defect (ORPHA:353327, frequent)
- GMPPB (GDP-mannose pyrophosphorylase B): Congenital myasthenic syndrome with glycosylation defect (ORPHA:353327, frequent)

Further genes annotated to more specific terms (108):
NUTM2B-AS1, LDB3, KCNE3, MYL2, MUSK, HINT1, NOTCH2NLC, TFG, CDH23, SLC25A1, MAP3K20, SLC34A2, UNC13A, KBTBD13, CHRNB1, RRM2B, CHRNE, ADSS1, HNRNPA1, LARGE1, MATR3, ATXN2, CHAT, ERBB4, MTM1,
SNAP25, KLHL41, OPTN, CFAP410, TOE1, PLEC, ABCD3, SLC18A3, ORAI1, CHMP2B, COL13A1, CCNF, LRP12, COA8, GNA11, NEFH, DES, MYPN, UBQLN2, GLT8D1, ATRX, RYR1, MT-CO3, GLE1, NEK1,
TAF15, SQSTM1, CHRNA1, DKK1, KCNK9, CACNA1S, BRAF, SELENON, VAPB, USP48, ACADM, HACD1, ACAD9, NEB, DAO, FIG4, CASR, POMT2, MT-CO1, DCTN1, CASQ1, ANG, STIM1, USP8, RILPL1,
FUS, PFN1, TREM2, RNASEH1, SOD1, SLC5A7, ITGA7, FKRP, OBSCN, LMOD3, CHCHD10, FLNC, LPIN1, TPM2, VCP, SYNE1, ACTA1, SCN4A, COLQ, DOK7, TPM3, ANXA11, CFL2, TBK1, POMT1,
TP53, LAMB2, PRPH, GIPC1, TARDBP, NR3C1, CHRND, NGLY1

Phenotype: Abnormal peripheral nervous system synaptic transmission
An anomaly in the communication from a neuron to a target across a synapse in the peripheral nervous system.
Identifier: HP:0030191
Synonyms: Abnormal PNS synaptic transmission
Parent terms: is a Abnormal synaptic transmission
Child terms with annotated genes: Abnormal synaptic transmission at the neuromuscular junction (113); Response to drugs acting on neuromuscular transmission (8)
